Organism: Homo sapiens
Source: ChEA3 tissue library, innate immunity
Content: genes co-expressed with the factor in samples of this tissue

Co-expressed genes (300):
DDX3Y, SWT1, TPTE2P1, ZBTB43, C16orf82, POM121L1P, MIS12, PFN4, UTY, ZNF654, KDM5D, PRR9, RP11-288H12.3, ECT2L, ZNF267, ZNF200, TINF2, RP11-6B6.3, ZAR1L, ARL5B, CMTR2, RP11-231C14.6, RIPK2, TMEM202, SACK1E,
TICAM2, SI, ITSN2, WDR5B, XXBAC-BPG111L9.11, RASA2, RP5-860F19.8, AC007919.18, RP11-397G17.1, MTND2P6, DUX4L18, RP11-175I17.6, CTB-55P19.1, CTC-394G3.1, RP13-580B18.1, RP11-118B18.3, KLF2P1, OR5T1, AP000445.1, BOLA3P2, FAM25EP, FNIP2, RP3-425C14.6, RP11-261B23.2, RP11-96C23.12,
ZNF28, SETP16, PPP1R15B, FTH1P24, RAP1AP, RP11-745A24.1, SUDS3P1, STARD8, CTD-2186M15.1, MAP3K8, ANKK1, WFDC2, CCR5, RP11-49C9.2, SETP22, RP13-395E19.4, AC005300.5, SNX16, TMEM135, RP11-79D8.2, ZNF79, MRPS10P1, RP11-98J23.1, RP4-675G8.3, PLEKHF2,
AC067945.3, SRFBP1, TNFAIP3, IL1R1, RP2, C5orf58, NOX1, IRF9, RP11-727A23.1, TMEM217, ADCY10, PRPF18, IKBKGP1, IRF2, RP11-611O2.3, TMPRSS7, IFIT5, TTLL13, TIPARP, ST18, IL7, AZI2, STX11, WDR20, PIM1,
THAP1, B3GNT7, CDYL2, ARFGAP3, FAM194C, NPM1P29, ZNFX1, PRDM12, RP11-1378G18.1, TCHH, RABGEF1, RP11-411B10.4, HMGN1P8, PALB2, RBM7, TP53BP2, HIVEP2, ANAPC10, BACH1, BIRC2, RYBP, CGAS, GCNT4, HIPK3, RMC1,
RP11-451O13.1, BCAR3, RP11-363I22.3, RP11-640N20.1, RP11-59H7.1, RP3-455H14.1, RP11-73M18.11, AC013470.8, CTD-3093B17.2, TEX13D, C3orf38, MTCO1P56, RP11-552J9.1, OR4K2, RP11-348M3.6, XTBD1P2, CTB-2L9.1, PARP11, PRSS2, KIF4CP, RP11-652G5.2, ATF7IP2, AGGF1P10, ZNF92, RP11-804F13.2,
CTC-505O3.1, DNAJB9, PGM5P4, CABP5, GPR132, IGLV3-12, RP11-114F3.2, RP11-345J4.6, CYLD, BCL2, LAMTOR3, RP11-289I10.2, CD83, APOBEC2, SLK, RASGRP3, TRMO, HNF1B, RPL17P37, DYRK3, MRPS21P9, APOM, GYPE, IGLV3-1, TMPPE,
SIRT1, BEND3P1, WBP4, TOPORS, SLC25A42, CCRL2, PALM2AKAP2, RP11-212P7.1, HLA-L, AC243756.1, RASGEF1B, LIPM, AEN, INSIG1, RP11-266L9.3, TJP2, PTGES3P1, SAV1, BATF2, GTF2B, NFKBIZ, UBE2D3P2, GADD45B, OSER1, JAK2,
DUSP2, TNFAIP8, STAT3, RP11-755J8.1, NFKBIA, TANK, DMRTC2, FOXO1, RGS22, MTMR8, RP11-727F15.14, TMEM123, NOL10, EGF, GTF3C3, LCP2, CDC73, HBP1, ZNF574, IMPDH1P10, GPR183, DUSP8P5, HHIPL1, ELOVL7, C9orf43,
ACOX3, RP11-401N16.2, TENT2, MORC3, EPG5, SCML1, NPM1P35, THAP2, CH17-472G23.4, APLF, TRIM62, RNF216P1, DUSP10, RPS6KC1, RLIMP1, PTPRVP, KANSL1L, RARS2, NBN, RAB20, ZNRF2, NOCT, MASTL, DCP1A, ALG2,
RAB39A, RAPGEF2, PNPLA8, LDHAL6B, NFKB1, RAB6D, AKR1D1, EPSTI1, KLF5, RNF217, RP11-548K23.11, FLT4, KTI12, MGAT2, BCL6B, PLAGL1, BAZ1A, PRSS1, ABI1, CSRNP1, SMAD7, KBTBD8, MALRD1, BTBD7, ATF3,
CNTLN, SPSB1, XRN1, EXOC2, BMS1P7, SDE2, TIAM2, CFLAR, ZNF567, LBHD1, AC010733.5, DENND4A, TVP23B, RP11-38C17.1, FMO1, FNDC3A, HYLS1, RPL13AP23, PAOX, EPC2, AL356289.1, AC005752.10, PRDM1, FEM1C, TTC38

Transcription factor: ZFY (zinc finger protein Y-linked)
